Compound: Chymostatin
Species: Homo sapiens
Database: DSigDB
Evidence: text mining of abstracts

Genes named with it (4):
- F9 (coagulation factor IX): PMID 20196030, 20656686, 22014786, 21602471, 22919124, 21717321
- CMA1 (chymase 1): PMID 20493224, 21076017, 23812388, 22850284, 22180785, 21622682
- AGT (angiotensinogen): PMID 21622682, 22252673, 22252673, 23312967, 20356378, 22875344
- ACE (angiotensin I converting enzyme): PMID 20493224, 21076017, 21076017, 21602471, 23812388, 22180785
